negative regulation of protein transport
Mus musculus, miEAA, miRPathDB GO Biological process mature

microRNAs (5):
mmu-miR-151-3p, mmu-miR-1a-3p, mmu-miR-206-3p, mmu-miR-378b, mmu-miR-463-3p
